# protein localization to cell surface

Organism: Danio rerio
Source: FishEnrichr library Phenotype GeneRIF Predicted zscore
Set type: genes predicted for the term from their co-expression with genes already linked to it

Genes (59):
canx, cdc14aa, cntn1b, col18a1a, crb1, dusp6, ednraa, elovl4b, epha4a, fbn3, fezf2, fgfr2, flncb, foxo4, gatd3l, gja1b, gli2a, gsk3ba, guca1ab.1, guca1c, hs3st3l, il6st, inaa, jam3b, kitlga,
lama5, lhx4, lrp2a, macf1a, mdka, mmp15b, musk, myh10, myo18aa, ndrg1b, ndrg4, nr2e1, opn1lw1, opn1sw2, opn4.1, pals1a, pax6b, pdgfra, pdgfrb, pkd2, rbp3, rho, rhol, s1pr1, six3b,
six7, sox5, sox9a, sptan1, srgap2, tbx2b, unc119a1, vclb, zeb1b
